dynein complex binding
Bos taurus, Gene Ontology annotations

Binding to a dynein complex, a protein complex that contains two or three dynein heavy chains and several light chains, and has microtubule motor activity.

Identifier: GO:0070840
Parent terms: is a protein-containing complex binding
Aspect: molecular function
Evidence codes: IBA biological aspect of ancestor; IDA direct assay; IEA electronic annotation; ISS sequence or structural similarity

Genes annotated directly (8):
- BICD2 (BICD cargo adaptor 2): enables, IEA; IBA
- CENPF (centromere protein F): enables, IEA; IBA
- DCTN6 (dynactin subunit 6): enables, IBA; IEA
- DNAAF1 (dynein axonemal assembly factor 1): enables, IBA; IEA; ISS
- DNAAF8 (dynein axonemal assembly factor 8): enables, IEA; ISS
- KASH5 (KASH domain containing 5): enables, IBA
- PAFAH1B1 (platelet activating factor acetylhydrolase 1b regulatory subunit 1): enables, IDA PMID:11056532; IEA
- SMC3 (structural maintenance of chromosomes 3): enables, ISS

Genes annotated directly: enables, IEA (8):
ATMIN, BICD1, GSK3B, HDAC6, KATNB1, PPP1R42, SNCA, TPR
